Regulator (lncRNA or gene): TSPOAP1-AS1 (TSPOAP1, SUPT4H1 and RNF43 antisense RNA 1)
Species: Homo sapiens
Database: LncTarD

Negatively regulated targets (1):
- THBS1 (thrombospondin 1): Hepatocellular carcinoma, DNA methylation, cell proliferation(+);cell migration(+); PMID 31847842

Targets, other relation (1):
- DNMT3B (DNA methyltransferase 3 beta): Hepatocellular carcinoma, interact with protein, cell proliferation(+);cell migration(+); PMID 31847842
